Organism: Rattus norvegicus
Source: Gene Ontology annotations
Aspect: biological process
Evidence codes: IMP mutant phenotype

Genes annotated directly (1):
- Anp32a (acidic nuclear phosphoprotein 32 family member A): involved in, IMP PMID:19136565

Further genes annotated to more specific terms (49):
Abi3, Actr3, Akt1, Arhgap24, Arhgap44, Arhgef2, Ccl21, Ccp110, Cdk10, Cep128, Cep97, Cfl1, Dnm2, Evi5l, Evl, Gdi2, Hrg, Hrgl1, Kank1, Katnip, Kif24, Lima1, Limk2, Lpar1, Luzp1,
Mak, Map4, Marchf7, Mir196a1, Mir196a2, Mphosph9, Nrxn1, Odf2l, Pfn2, Plxnb3, Prkcd, Rab10, Rab3ip, Rap1gap, Slit2, Stap1, Tacstd2, Tbc1d30, Tbc1d7, Tchp, Tesk1, Trim32, Wdr44, Yap1

GO term: negative regulation of plasma membrane bounded cell projection assembly
Any process that stops, prevents or reduces the frequency, rate or extent of plasma membrane bounded cell projection assembly.
Identifier: GO:0120033
Parent terms: is a negative regulation of cell projection organization; is a regulation of plasma membrane bounded cell projection assembly
Regulates: negatively regulates plasma membrane bounded cell projection assembly
Child terms with annotated genes: negative regulation of lamellipodium assembly (8); negative regulation of filopodium assembly (4); negative regulation of podosome assembly (1); negative regulation of ruffle assembly (6); negative regulation of cilium assembly (27); negative regulation of microvillus assembly (1); negative regulation of bleb assembly (1); negative regulation of dendritic cell dendrite assembly (1)
